Gene list: GOBP_ACYL_COA_METABOLIC_PROCESS
Species: Homo sapiens
Database: MSigDB 2026.2.Hs, GO biological process
Description: acyl-CoA metabolic process
Exact source: GO:0006637

Members (101):
- ACSM2A (acyl-CoA synthetase medium chain family member 2A)
- ACSL4 (acyl-CoA synthetase long chain family member 4)
- FAR2 (fatty acyl-CoA reductase 2)
- FITM2 (fat storage inducing transmembrane protein 2)
- ACOT2 (acyl-CoA thioesterase 2)
- ACOT8 (acyl-CoA thioesterase 8)
- ACSS1 (acyl-CoA synthetase short chain family member 1)
- DLST (dihydrolipoamide S-succinyltransferase)
- PDPR (pyruvate dehydrogenase phosphatase regulatory subunit)
- TPK1 (thiamin pyrophosphokinase 1)
- DLAT (dihydrolipoamide S-acetyltransferase)
- PPT1 (palmitoyl-protein thioesterase 1)
- HSD17B12 (hydroxysteroid 17-beta dehydrogenase 12)
- ACSM3 (acyl-CoA synthetase medium chain family member 3)
- ACOT6 (acyl-CoA thioesterase 6)
- ACACA (acetyl-CoA carboxylase alpha)
- ACSL5 (acyl-CoA synthetase long chain family member 5)
- ACSM4 (acyl-CoA synthetase medium chain family member 4)
- NME1 (NME/NM23 nucleoside diphosphate kinase 1)
- SIRT4 (sirtuin 4)
- ACSL1 (acyl-CoA synthetase long chain family member 1)
- SLC27A2 (solute carrier family 27 member 2)
- PDK4 (pyruvate dehydrogenase kinase 4)
- PDP1 (pyruvate dehydrogenase phosphatase catalytic subunit 1)
- PGK1 (phosphoglycerate kinase 1)
- DGAT2 (diacylglycerol O-acyltransferase 2)
- ACSBG1 (acyl-CoA synthetase bubblegum family member 1)
- ACACB (acetyl-CoA carboxylase beta)
- BCKDK (branched chain keto acid dehydrogenase kinase)
- ACSM6 (acyl-CoA synthetase medium chain family member 6)
- ACSL3 (acyl-CoA synthetase long chain family member 3)
- ACSM1 (acyl-CoA synthetase medium chain family member 1)
- ACOT12 (acyl-CoA thioesterase 12)
- ACSS2 (acyl-CoA synthetase short chain family member 2)
- PDHX (pyruvate dehydrogenase complex component X)
- ACOT1 (acyl-CoA thioesterase 1)
- SUCLG1 (succinate-CoA ligase GDP/ADP-forming subunit alpha)
- NUDT19 (nudix hydrolase 19)
- ACOT11 (acyl-CoA thioesterase 11)
- BCKDHB (branched chain keto acid dehydrogenase E1 subunit beta)
- ACAT1 (acetyl-CoA acetyltransferase 1)
- PDHA2 (pyruvate dehydrogenase E1 subunit alpha 2)
- ACSBG2 (acyl-CoA synthetase bubblegum family member 2)
- PPT2 (palmitoyl-protein thioesterase 2)
- ACOT7 (acyl-CoA thioesterase 7)
- HSD17B4 (hydroxysteroid 17-beta dehydrogenase 4)
- GCDH (glutaryl-CoA dehydrogenase)
- ACSF3 (acyl-CoA synthetase family member 3)
- ACOT9 (acyl-CoA thioesterase 9)
- OGDH (oxoglutarate dehydrogenase)
- ELOVL2 (ELOVL fatty acid elongase 2)
- ENSG00000293349
- HMGCS2 (3-hydroxy-3-methylglutaryl-CoA synthase 2)
- BAAT (bile acid-CoA:amino acid N-acyltransferase)
- PCCA (propionyl-CoA carboxylase subunit alpha)
- SUCLA2 (succinate-CoA ligase ADP-forming subunit beta)
- DLD (dihydrolipoamide dehydrogenase)
- FASN (fatty acid synthase)
- BCKDHA (branched chain keto acid dehydrogenase E1 subunit alpha)
- PDK1 (pyruvate dehydrogenase kinase 1)
- ELOVL6 (ELOVL fatty acid elongase 6)
- DIP2A (DIP2 acetate--CoA ligase A)
- ACLY (ATP citrate lyase)
- SUCLG2 (succinate-CoA ligase GDP-forming subunit beta)
- ELOVL5 (ELOVL fatty acid elongase 5)
- THEM5 (thioesterase superfamily member 5)
- ACOT4 (acyl-CoA thioesterase 4)
- ACSM5 (acyl-CoA synthetase medium chain family member 5)
- ELOVL7 (ELOVL fatty acid elongase 7)
- PDK3 (pyruvate dehydrogenase kinase 3)
- CBR4 (carbonyl reductase 4)
- ACSF2 (acyl-CoA synthetase family member 2)
- MCEE (methylmalonyl-CoA epimerase)
- ACSL6 (acyl-CoA synthetase long chain family member 6)
- HMGCR (3-hydroxy-3-methylglutaryl-CoA reductase)
- ACSM2B (acyl-CoA synthetase medium chain family member 2B)
- MVK (mevalonate kinase)
- PDHA1 (pyruvate dehydrogenase E1 subunit alpha 1)
- OXSM (3-oxoacyl-ACP synthase, mitochondrial)
- HMGCS1 (3-hydroxy-3-methylglutaryl-CoA synthase 1)
- PPCS (phosphopantothenoylcysteine synthetase)
- ELOVL1 (ELOVL fatty acid elongase 1)
- PDK2 (pyruvate dehydrogenase kinase 2)
- MVD (mevalonate diphosphate decarboxylase)
- NUDT7 (nudix hydrolase 7)
- PMVK (phosphomevalonate kinase)
- MLYCD (malonyl-CoA decarboxylase)
- NUDT8 (nudix hydrolase 8)
- PDHB (pyruvate dehydrogenase E1 subunit beta)
- DGAT1 (diacylglycerol O-acyltransferase 1)
- MMUT (methylmalonyl-CoA mutase)
- ELOVL3 (ELOVL fatty acid elongase 3)
- HACD2 (3-hydroxyacyl-CoA dehydratase 2)
- GPAT4 (glycerol-3-phosphate acyltransferase 4)
- GLYAT (glycine-N-acyltransferase)
- HACD1 (3-hydroxyacyl-CoA dehydratase 1)
- DBT (dihydrolipoamide branched chain transacylase E2)
- FAR1 (fatty acyl-CoA reductase 1)
- TECR (trans-2,3-enoyl-CoA reductase)
- HTD2 (hydroxyacyl-thioester dehydratase type 2)
- ELOVL4 (ELOVL fatty acid elongase 4)
